Organism: Rattus norvegicus
Source: Gene Ontology annotations
Aspect: biological process
Evidence codes: IBA biological aspect of ancestor; IMP mutant phenotype; ISO sequence orthology

Genes annotated directly (2):
- Gp5 (glycoprotein V (platelet)): involved in, IBA; ISO
- F8 (coagulation factor VIII): involved in, IMP PMID:2513867; IBA

Genes annotated directly: involved in, ISO (7):
- Apoh (apolipoprotein H)
- F11 (coagulation factor XI)
- F9 (coagulation factor IX)
- Gp1ba (glycoprotein Ib platelet subunit alpha)
- Gp1bb (glycoprotein Ib platelet subunit beta)
- Gp9 (glycoprotein IX (platelet))
- Klkb1 (kallikrein B1)

GO term: blood coagulation, intrinsic pathway
A protein activation cascade that initiates blood coagulation, triggered when Factor XII, prekallikrein (PK) and high-molecular-weight kininogen  (HK) assemble on a suitable surface or polymer. This results in the reciprocal activation of factor XII to Factor XIIa by kallikrein, and PK to kallikrein by Factor XIIa. The resulting generation of Factor XIIa activates Factor XI to Factor XIa, which then converts Factor IX to Factor IXa. Factor IXa converts Factor X to Xa. Factor Xa then initiates the common pathway.
Identifier: GO:0007597
Synonyms: initiation of blood coagulation cascade, contact activation system; initiation of blood coagulation cascade, contact pathway
Parent terms: is a protein activation cascade; part of blood coagulation, fibrin clot formation
